nonassociative learning (GO:0046958)
Homo sapiens, miEAA, GO Annotations indirect mature

microRNAs (22):
hsa-miR-1237-5p, hsa-miR-296-3p, hsa-miR-3180, hsa-miR-3180-3p, hsa-miR-3196, hsa-miR-3621, hsa-miR-377-5p, hsa-miR-4447, hsa-miR-4472, hsa-miR-4488, hsa-miR-4663, hsa-miR-4697-5p, hsa-miR-4728-3p, hsa-miR-6086, hsa-miR-655-5p, hsa-miR-6816-5p, hsa-miR-6846-5p, hsa-miR-6848-5p, hsa-miR-7160-5p, hsa-miR-7162-3p, hsa-miR-8077, hsa-miR-92a-2-5p
